# carboxypeptidase activity

Organism: Drosophila melanogaster
Source: Gene Ontology annotations
Aspect: molecular function
Evidence codes: IDA direct assay; IEA electronic annotation; IMP mutant phenotype

Catalysis of the hydrolysis of a single C-terminal amino acid residue from a polypeptide chain.

Genes annotated directly (1):
- svr (silver): enables, IDA PMID:16556608; IMP PMID:20386952; IMP PMID:31309630

Genes annotated directly: enables, IEA (7):
- CG4017 (uncharacterized protein)
- CG18585 (uncharacterized protein)
- CG8562 (uncharacterized protein)
- CG8560 (uncharacterized protein)
- CG3108 (uncharacterized protein)
- CG17633 (uncharacterized protein)
- CG18417 (uncharacterized protein)

Further genes annotated to more specific terms (20):
- CG4572 (uncharacterized protein)
- CG7025 (uncharacterized protein)
- CG32379 (uncharacterized protein)
- PGRP-SA (Peptidoglycan recognition protein SA)
- Nna1 (Nna1 carboxypeptidase)
- hiro (highroad)
- CG31821 (uncharacterized protein)
- CG32483 (uncharacterized protein)
- CG31823 (uncharacterized protein)
- CG3097 (uncharacterized protein)
- CG14820 (uncharacterized protein)
- CG31019 (uncharacterized protein)
- CG2915 (uncharacterized protein)
- CG8563 (uncharacterized protein)
- CG8564 (uncharacterized protein)
- CG8539 (uncharacterized protein)
- CG4678 (uncharacterized protein)
- CG2493 (uncharacterized protein)
- CG12374 (uncharacterized protein)
- CG4408 (uncharacterized protein)

Identifier: GO:0004180
Parent terms: is a exopeptidase activity
Child terms with annotated genes: metallocarboxypeptidase activity (21); serine-type carboxypeptidase activity (6); muramoyltetrapeptide carboxypeptidase activity (1)
